Organism: Homo sapiens
Source: Harmonizome dataset HMDB Metabolites of Enzymes
Set type: metabolite
Association: protein-metabolite associations by manual literature curation
Measurement: association by literature curation

Genes (30):
- ABHD4 (abhydrolase domain containing 4, N-acyl phospholipase B)
- ATP10A (ATPase phospholipid transporting 10A (putative))
- ATP10B (ATPase phospholipid transporting 10B (putative))
- ATP10D (ATPase phospholipid transporting 10D (putative))
- ATP11A (ATPase phospholipid transporting 11A)
- ATP11B (ATPase phospholipid transporting 11B (putative))
- ATP11C (ATPase phospholipid transporting 11C (ATP11C blood group))
- ATP8A1 (ATPase phospholipid transporting 8A1)
- ATP8A2 (ATPase phospholipid transporting 8A2)
- ATP8B1 (ATPase phospholipid transporting 8B1)
- ATP8B2 (ATPase phospholipid transporting 8B2)
- ATP8B3 (ATPase phospholipid transporting 8B3)
- ATP8B4 (ATPase phospholipid transporting 8B4 (putative))
- ATP9A (ATPase phospholipid transporting 9A)
- CEPT1 (choline/ethanolamine phosphotransferase 1)
- NAPEPLD (N-acyl phosphatidylethanolamine phospholipase D)
- PEBP1 (phosphatidylethanolamine binding protein 1)
- PEBP4 (phosphatidylethanolamine binding protein 4)
- PISD (phosphatidylserine decarboxylase)
- PLD1 (phospholipase D1)
- PLD2 (phospholipase D2)
- PLD3 (phospholipase D family member 3)
- PLD4 (phospholipase D family member 4)
- PLSCR1 (phospholipid scramblase 1)
- PLSCR2 (phospholipid scramblase 2)
- PLSCR3 (phospholipid scramblase 3)
- PLSCR4 (phospholipid scramblase 4)
- PLSCR5 (phospholipid scramblase family member 5)
- PLTP (phospholipid transfer protein)
- SELENOI (selenoprotein I)

Gene set: PE(P-18:0/16:0)
Link: http://www.hmdb.ca/metabolites/HMDB11371
